# Hepatitis B, Chronic

Organism: Homo sapiens
Source: Enrichr library PhenGenI Association 2021
Set type: genes mapped to variants associated with a trait
Resource: https://www.ncbi.nlm.nih.gov/gap/phegeni

Genes (28):
- MIR219A1 (microRNA 219a-1)
- HLA-DPA1 (major histocompatibility complex, class II, DP alpha 1)
- OR7E2P (olfactory receptor family 7 subfamily E member 2 pseudogene)
- HLA-DQB2 (major histocompatibility complex, class II, DQ beta 2)
- CD40 (CD40 molecule)
- HLA-DOA (major histocompatibility complex, class II, DO alpha)
- RNA5SP257 (RNA, 5S ribosomal pseudogene 257)
- HCG24 (HLA complex group 24)
- NOTCH4 (notch receptor 4)
- BTNL2 (butyrophilin like 2)
- HLA-DQB1 (major histocompatibility complex, class II, DQ beta 1)
- HLA-DPB1 (major histocompatibility complex, class II, DP beta 1)
- HLA-DPA3 (major histocompatibility complex, class II, DP alpha 3 (pseudogene))
- HSD17B8 (hydroxysteroid 17-beta dehydrogenase 8)
- GRIN2A (glutamate ionotropic receptor NMDA type subunit 2A)
- CFB (complement factor B)
- MTCO3P1 (MT-CO3 pseudogene 1)
- HLA-DQA2 (major histocompatibility complex, class II, DQ alpha 2)
- HCG27 (HLA complex group 27)
- VEPH1 (ventricular zone expressed PH domain containing 1)
- SNORD3F (small nucleolar RNA, C/D box 3F)
- HLA-C (major histocompatibility complex, class I, C)
- EHMT2 (euchromatic histone lysine methyltransferase 2)
- UBE2L3 (ubiquitin conjugating enzyme E2 L3)
- TCF19 (transcription factor 19)
- FZD4 (frizzled class receptor 4)
- HLA-DRA (major histocompatibility complex, class II, DR alpha)
- RING1 (ring finger protein 1)
